microRNA set: branching morphogenesis of an epithelial tube
Species: Homo sapiens
Database: miEAA, miRPathDB GO Biological process mature

microRNAs (38):
hsa-miR-101-3p, hsa-miR-125a-5p, hsa-miR-125b-5p, hsa-miR-126-3p, hsa-miR-130a-3p, hsa-miR-141-3p, hsa-miR-145-5p, hsa-miR-148a-3p, hsa-miR-152-3p, hsa-miR-184, hsa-miR-185-5p, hsa-miR-196b-5p, hsa-miR-199a-5p, hsa-miR-200a-3p, hsa-miR-200b-3p, hsa-miR-200c-3p, hsa-miR-203a-3p, hsa-miR-205-5p, hsa-miR-206, hsa-miR-21-5p, hsa-miR-22-3p, hsa-miR-29a-3p, hsa-miR-29b-3p, hsa-miR-31-5p, hsa-miR-326,
hsa-miR-33b-5p, hsa-miR-34a-3p, hsa-miR-34a-5p, hsa-miR-34b-5p, hsa-miR-34c-5p, hsa-miR-378a-3p, hsa-miR-429, hsa-miR-451a, hsa-miR-4723-5p, hsa-miR-487b-3p, hsa-miR-574-3p, hsa-miR-6870-5p, hsa-miR-744-5p
